PFOCR Pathway Figure Associations 2023
Organism: Homo sapiens
Source: Harmonizome

PMC1383482__F1: BAX, BID, FADD, TNF, TRADD
  Tumor Necrosis Factor by Microbial Pathogens (Pathway Figure Optical Character Recognition, )
PMC2735600__F7: APC, GSK3B, LRP5, LRP6, WNT3A
  Contribution of Rho to canonical Wnt3A signaling (Pathway Figure Optical Character Recognition, )
PMC2682019__F9: FOXO1, GRB2, IGF1, IRS1, IRS2, MTOR
  A link between glucose and insulin signaling in Beta-cells (Pathway Figure Optical Character Recognition, )
PMC2826600__F4: IGF1, KEAP1, MTOR, PLTP
  Insulin and IGF1 signaling pathway to promote glucose uptake by GluT3 in neurons (shown) or GlutT4 in muscle (not shown) (Pathway Figure Optical Character Recognition, )
PMC2784662__F1: ELF3, MTOR, PDK1, PTEN, RHEB, RICTOR
  mTOR Signaling Cascade (Pathway Figure Optical Character Recognition, )
PMC1133850__F10: ATF1, EGR1, ELK1, SRF
  Vaccinia virus-stimulated mitogen-activated protein kinase (MAPK) pathway is required for virus multiplication (Pathway Figure Optical Character Recognition, )
PMC1986651__F1: BAD, BID, ELK1, PDK1, PDK2
  Regulation of cell proliferation and cell death by PKCE (Pathway Figure Optical Character Recognition, )
PMC2724309__F2: CYP11A1, STAR, TSPO
  Steroidogenesis pathway: Steroids are in bold; enzymes and cholesterol transport proteins are in italics (Pathway Figure Optical Character Recognition, )
PMC2577715__F4: CD40, MYD88, RELB
  NFKB signaling and MDR gene expression (Pathway Figure Optical Character Recognition, )
PMC2916219__F5: MYC, NIN, NUP85
  A model for regulation pathways responsible for RN and AM symbioses (Pathway Figure Optical Character Recognition, )
PMC3197858__F1: ACACA, ACLY, FASN
  Fatty acid synthase as a potential therapeutic target in cancer (Pathway Figure Optical Character Recognition, )
PMC2694962__F1: BHMT, MTHFR, MTR, MTRR, RFC1
  Schematic illustration of overview of one-carbon metabolism pathway, linking to methylation reactions and nucleotide synthesis (Pathway Figure Optical Character Recognition, )
PMC2766659__F4: BMP4, GDNF, LHX1, SMAD4, SMAD5, SRC
  Signaling molecules and pathways regulating the fate of spermatogonial stem cells (Pathway Figure Optical Character Recognition, )
PMC1783691__F2: APC, CD28, CTLA4
  Differential Roles of Costimulatory Signaling Pathways in Type 1 Diabetes Mellitus (Pathway Figure Optical Character Recognition, )
PMC2830959__F3: BRAF, KRAS, NRAS
  Genetic alterations of the Ras-dependent ERK1/2 pathway in cancer (Pathway Figure Optical Character Recognition, )
PMC2988877__F2: ATM, ATR, BLM
  DNA Damage Response: Making it safe to play with knives (Pathway Figure Optical Character Recognition, )
PMC2829627__F3: EBP, STAT3, TRO
  PPARG agonists inhibit Stat3-mediated IL-6 gene expression in myeloma cells (Pathway Figure Optical Character Recognition, )
PMC2785525__F2: APC, ICAM1, VCAM1
  Cytoprotective APC pathway (Pathway Figure Optical Character Recognition, )
PMC2246264__F9: AKT1, DUSP10, NFKB2, PTEN, REL, RHEB
  Proposed mechanism for MnSOD-mediated mitochondria to nucleus signaling and crosstalk with the IIS pathway (Pathway Figure Optical Character Recognition, )
PMC3045367__F1: AKT2, IRS1, IRS2, IRS4
  Exploring the Evolutionary Relationship of Insulin Receptor Substrate Family Using Computational Biology (Pathway Figure Optical Character Recognition, )
PMC3171509__F1: MTOR, PTEN, TSC1, TSC2
  This figure illustrates the core TSC-mTor pathway, as discussed in the text (Pathway Figure Optical Character Recognition, )
PMC3121188__F7: FAP, JDP2, JUND
  ERK-dependent signalling during conditioning and extinction of fear (Pathway Figure Optical Character Recognition, )
PMC2981059__F6: AR, EGF, PTEN, RELA
  HER/HER2-PI3K-Akt-NFKB-elicited pathway in prostate cancer cells (Pathway Figure Optical Character Recognition, )
PMC2835842__F1: IRF3, MYD88, RNASEL, TLR3, TLR9, TRAF6
  HSV-1-mediated antagonism of TLR-dependent, anti-viral pathways (Pathway Figure Optical Character Recognition, )
PMC3077378__F7: EGFR, FLT3, GALE, IL6R, JAK2
  Multifaceted Intervention by the Hsp90 Inhibitor Ganetespib (STA-9090) in Cancer Cells with Activated JAK/STAT Signaling (Pathway Figure Optical Character Recognition, )
PMC2094129__F2: BTK, FYN, LPA, LYN, SYK
  Respective balance between Gi- and Gs-dependent signalling pathways and their roles in the modification of FcARI-mediated mast cell degranulation (Pathway Figure Optical Character Recognition, )
PMC3111743__F6: CD36, FAS, LOX
  Correlation network among processes with activity modified by both OEA and KDS-5104 treatments is shown (Pathway Figure Optical Character Recognition, )
PMC2269037__F3: BAD, PTEN, RHEB, TSC2
  PI3K/AKT signaling pathway activated by 3Alpha-diol (Pathway Figure Optical Character Recognition, )
PMC2871659__F1: APC, BAX, BRAF, MLH1
  Overall scheme of key genetic and epigenetic events in colorectal tumorigenesis (Pathway Figure Optical Character Recognition, )
PMC2897923__F1: APC, GSK3A, TCF4
  Striking the Target in Wnt-y Conditions: Intervening in Wnt Signaling During Cancer Progression (Pathway Figure Optical Character Recognition, )
